Transcription factor: ZNF226 (zinc finger protein 226)
Species: Homo sapiens
Database: ChEA3, GTEx co-expression library
Content: the 300 genes whose expression follows the factor's most closely across GTEx samples

Co-expressed genes (300):
ZNF606, ZNF76, LUC7L, ZNF334, DDX17, TTC14, ARMCX4, ZNF135, ZNF875, CIRBP, CDRT4, AHSA2P, ZMAT1, ZRANB2, POGZ, SRSF5, EOLA2-DT, SH2B1, WDR6, DMTF1, TIA1, CCDC191, THUMPD3-AS1, ZNF83, TTC8,
THOC1, PSMA3-AS1, EOLA1-DT, RBM39, ZNF518A, ZNF512, PNN, POLI, STX16, ZNF585B, ZNF594, PCED1A, PNISR, ZNF789, WDR73, LENG8, RING1, RBM5, EPM2AIP1, SLC25A27, ZNF140, SRSF1, ZNF780B, RIC3, RSRP1,
COPS7B, CDK5RAP3, SUPT7L, LINC02021, ZNF10, WBP1, TMEM8B, KLF3-AS1, ENOSF1, USP40, CCDC57, CCNL2, COG7, TDRP, TMEM147-AS1, ARMCX2, CEP290, ZNF559, ZNF23, NKTR, PABPN1, GATAD1, ZMYM3, MZF1, FANCL,
CLK2, NAA40, PRPF3, SPG7, OSGEP, DMAP1, MAN2C1, IFT80, TNRC6A, ZNF177, POFUT2, MRNIP, ZNF638, RAD51-AS1, MLH3, NAT9, ZNF75A, OFD1, RHOT2, C8orf44, APBB3, MIR4453HG, ZNF182, ZNF528-AS1, ZNF418,
RBM6, NSUN5P1, IFT172, ZMIZ2, ARFGAP1, ZNF599, WDR59, EFHC1, BBS4, ZMYM6, ZNF793, SENP6, CFAP91, INTS3, WDR27, CELF6, PAN2, ZNF211, RBM19, NME3, CARF, KHDC4, SEC24B-AS1, ING5, HDAC6,
CPSF7, NINL, CUL7, CDK9, AHI1-DT, ZNF540, SNRNP70, HEMK1, ANKS3, CLHC1, METTL3, DPH7, SAFB2, ALG13, GFOD3P, GOLGA8B, ZFP14, IFT140, TP53BP1, TRIM52, MSANTD2, GOLGA8A, RUSF1, MTA1, FAM218A,
TUBGCP6, L3MBTL1, PATZ1, MELTF-AS1, EXOC7, TMEM234, ZNF471, ZNF439, ZNF528, C20orf96, PI4KB, CPLANE1, CCDC24, SMPD4, ZNF580, RNF139-DT, WDR19, INTU, TMED4, NTN5, PHF21B, SRSF6, ZNF451, BBS1, DICER1-AS1,
ZNF419, CCDC30, PHC1, SCAMP1-AS1, MRPS25, PABIR2, TSC1, CREBZF, TMEM259, PPP1R3E, ZNF529, USP20, AAAS, SRSF11, LINC00665, MTERF4, ZNF514, DDX5, LINC01089, ZSCAN26, HEMK2, EBF4, DCUN1D4, OBSL1, NPHP3,
ZNF160, KAT2A, ZSCAN18, STK36, ATN1, ARRDC1-AS1, TTLL3, ARGLU1, AKAP8L, ZNF254, ZNF667, RCBTB1, PAXBP1, CEP95, PRKRIP1, ZNF404, DDX39B, PLA2G6, HNRNPA3, ZNF248, GSTM2, ZNF607, MBD6, EXD3, UNC119B,
IVD, ZNF37BP, PAXBP1-AS1, CCDC66, NUMA1, ZNF436-AS1, MSI2, GATD1, JPX, MALAT1, RMST, PARP6, TCTN1, SF3B1, MAGED2, GGA2, DZANK1, ZNF320, ILF3, FAM111A, RXRB, ZNF767P, ZNF577, RHPN1, SLC26A11,
ZBED8, GPRASP1, CHD6, CPSF6, SLF2, PLEKHG4B, PPWD1, BLTP1, TSC2, TCTA, P4HTM, MAMDC2-AS1, RABL2B, ZNF302, ERMARD, FSIP2-AS1, TCF25, CHD3, ZNF154, DPP7, BBS9, RBM4B, LUC7L3, U2SURP, EME2,
MAGED1, IFT25, DCAF16, ERCC3, ATG4B, CDAN1, PILRB, GLT8D1, ZBED5, ZNF506, EXTL3-AS1, ZNF862, TIGD1, RBM26, N4BP2L2, ATP6AP1L, SPEF2, SMARCC2, SPPL2B, ZSCAN30, NAALAD2, PRPF40B, FAAH, SIN3B, EMC10
